# Olfactory epithelial cells

Organism: Mus musculus
Source: PanglaoDB
Organ: Olfactory system
Germ layer: Ectoderm

Canonical markers (1):
Omp

Other markers (135):
Nrg1, Cfap126, Fam131c, Rsph1, Rarg, Lrrc45, Cartpt, Cers5, B9d1, Ttll3, Eml2, Slc16a11, Tmem74bos, Ttc21a, Acsm4, Retreg1, Gng13, Gfy, Ttc9, Kif9, Pkib, Rtp2, Spef2, Ttc5, Clstn2,
Clgn, Wdfy1, Pde1c, Mapkap1, Faim, Efna5, Ccdc28b, Cnga2, Nqo1, Rtp1, Rab3b, Manea, Ccdc184, Ift74, Ppp1r14c, Lman2l, Gadl1, Spa17, Cwc22, Sult1d1, Macrod1, Cbx4, Wdr54, Them6, Cnga4,
Pde4a, Dusp14, Cacnb3, Scn9a, Rnf121, Atf5, Kcnc4, Mycbp, Mapk8ip2, Sh3glb2, Abhd16a, Endod1, Dusp8, Pacrg, Lrriq1, Gnal, Stom, Spock1, Borcs7, Ift43, Jakmip1, Efna3, Riiad1, Meig1, Efcab10,
Oscp1, Sgpl1, Ric8b, Kifbp, Stoml3, Ctxn3, Elmod3, Rd3, Impdh1, Tmem107, Pcolce2, Trim66, Pierce2, Ano2, Tollip, Acbd7, Fstl5, Cnppd1, Tstd1, Abhd3, Dnajb14, Fetub, Ebf2, Flrt1, Nat14,
Golga7b, Cyb561, Tesc, Cldn9, Homer2, Cibar2, Klhl5, Dcdc2a, S100a5, Cmip, Fgf12, Ift54, Mapk15, Cntn4, Ngrn, Rnf220, Mlf1, Gramd1c, Fam81a, Acsl6, Casp6, Calb2, Carns1, H2bc21, Ckmt1,
Ormdl3, Rnf128, Kcna5, Ebf3, Lingo1, Ak1, Nxnl2, Arl6, Scn4b, Siah2
